Organism: Rattus norvegicus
Source: Rat Genome Database disease ontology annotations
Evidence codes: ISO sequence orthology

Genes annotated directly (1):
- Ptf1a (pancreas associated transcription factor 1a): ISO from OMIM; ISO from CTD PMID:15543146; ISO from ClinVar PMID:28492532

Disease: Permanent Neonatal Diabetes Mellitus, with Cerebellar Agenesis
Identifier: DOID:9005970
Synonyms: PACA; pancreatic and cerebellar agenesis; PERMANENT NEONATAL DIABETES MELLITUS-PANCREATIC AND CEREBELLAR AGENESIS SYNDROME
Parent terms: is a permanent neonatal diabetes mellitus; is a Facies; is a Fetal Growth Retardation
